Dnajb5
Mus musculus, miEAA, NPInter mature

microRNAs (10):
mmu-miR-125a-3p, mmu-miR-125b-2-3p, mmu-miR-1892, mmu-miR-3099-3p, mmu-miR-342-3p, mmu-miR-350-3p, mmu-miR-351-5p, mmu-miR-6367, mmu-miR-6394, mmu-miR-743b-3p
